EVX2 (even-skipped homeobox 2)
Homo sapiens, ChEA3 tissue library, urinary

Content: genes co-expressed with the factor in samples of this tissue

Co-expressed genes (300):
POU3F2, GOLGA2P9, PLA2G10, ARGFXP1, FBXO46, HS3ST2, SMIM1, DNM1P47, MTCYBP1, RP11-1021N1.1, RAC1P6, ATP7B, GRAMD4P1, ZNF485, CTD-2369P2.10, VN1R33P, ATP5PD, FBXO9, RP11-62L10.1, KRTAP2-5P, PRMT7, RP11-419L9.1, STMN1P2, CST13P, RP11-955H22.4,
ZNF736P3Y, RP11-19H6.1, AC004076.9, KRTAP10-7, AP000567.27, ASAH2B, SAMD13, ITGA7, TRBV1, ZNF624, KIAA0586, KAT8, CD6, RP1-172I22.1, ANAPC2, IGHV3-30-2, AC007064.29, RAB37, RP11-161P17.2, OR8J1, IGKV2D-23, KRT17P2, ACTR3BP1, GEMIN2, RP5-1116H23.1,
AC009947.2, TSPY13P, RP11-321E2.12, RP11-1109M24.12, KRTAP4-5, OR5G5P, MAP2K5, AC007322.3, CTD-2230M5.3, ZMAT5, RARRES2P9, RCC2P8, LELP1, MAS1LP2, RP11-24P24.1, RARRES2P10, AP3B2, FXNP1, TXNDC2, RP11-241F15.5, MRPL20, QRICH1, MARCKSL1P2, RP11-467I20.5, MICA,
RP11-432M8.20, KRTAP10-13P, TSPY11P, PHLDB3, RARRES2P6, RP11-323A7.1, AC004987.10, NOBOX, FEV, CTD-2007F2.1, ABHD17AP7, OR6C4, HMGA1P7, RP11-109F19.1, DACT3, IGHVIII-26-1, NDRG3, AC010141.4, SLC29A4P2, CACNA1B, POLR3KP2, TARS2P1, RP11-126O22.2, CNN2P7, MARK4,
IGHV3-50, COX6B1P7, RP13-379L11.3, RP11-443C10.3, ALX4, TSPY25P, RP1-85D24.2, OR6C6, RP11-434H6.2, EIF1AD, AC068831.12, EEF1AKMT1, MARK2P13, TAS2R16, NRSN1, RP4-717M23.2, HSPB9, DDX19A, ODAD1, SLC25A1P4, CTC-398G3.6, IGHV3OR16-10, SPATA31E3P, BLTP3A, IGHVIII-67-3,
RP11-598G2.1, OSBPL10, RP11-177B4.1, LL22NC03-22A12.9, EFCAB12, TOR3A, MCF2L2, OR5D18, IFT43, SLC2A7, OR5AP2, SLC6A7, FOXF2, RP11-72M10.5, GSX1, NRN1, CTB-159G17.4, C16orf54, GJA10, KB-226F1.5, CBX1P5, RP11-1166P10.6, RP11-417P24.1, RP11-135M8__A.1, VN1R70P,
RP11-252O18.2, DRD5P2, TLE3, CTD-2020P22.1, VAX1, RP11-580J4.1, RABEPKP1, EXOSC1, GPR137C, KRT18P58, OR4A9P, KRTAP19-4, OR4Q2, AC013269.5, TRIM60P16, ZMYND19, AL049872.1, CACNA1G, PRRC2CP1, RGS9, SAPCD2P2, RP11-159H10.1, RP11-420H19.1, OR4A19P, IGHVII-31-1,
AC024082.3, RP11-392L5.2, DLX6, RP11-30P6.1, CCDC9, PCMTD1P7, CCDC134, LHX2, OR10K1, CCER1, PAX3, YRDCP3, OR6N1, DPF1, RNF17, GSTM3P1, DUX4L33, LINGO1, MTCYBP27, DAZ3, ZNF85, OR8U1, OR7G15P, RP11-435I3.1, GATA6,
CLCN3P1, RHNO1, IGKV2-36, SERTM1, RPL36P1, EML2, RP11-613G13.1, GABRD, OR4C50P, CALR3, RP11-228G3.1, BHLHE22, ARHGAP10, RP11-276H19.4, RP11-163O19.1, REEP2, ABCG4, PRPF19, AARD, NAMPTP3, MTCYBP8, SYT3, COX5BP8, RBPMS2P1, HOXB13,
RPL41P1, SETP7, CU104787.1, KCNN2, DUX4L35, ADAMTS17, PHLPP1, ATF4P1, ATF4P2, DUX4L4, MTCYBP10, REXO1L2P, TOMM22P5, SATB2, IGSF9B, RP11-321E2.2, TMEM268, SLFN11, NEUROG2, ZBTB47, RP11-348M3.2, RP11-22N12.2, IGKV2OR2-2, RP11-317O24.3, AC109815.2,
IGHV1OR15-9, IRX1P1, SHISA7, OR8J3, PRKAG1, LBX1, PSD, CFD, TRAJ60, OR4A3P, ARGFX, SP9, DLX4, BMP8B, RP11-552E4.3, HOXD13, ABCD1P2, ZSWIM1, CTD-2144E22.11, UIMC1, AC005086.3, LRFN1, DRD2, RP11-643G16.3, DHX34,
BRSK2, ZNF500, UAP1L1, OR4A18P, RP11-131O15.2, SFMBT2, ATP2B3, MTCYBP31, CSPG5, CTC-360J11.7, NKX2-2, FOXI3, ZNF648, BRINP2, RP11-447H19.1, ATP5F1AP1, RP11-583F24.3, PRIM2, TSHZ3, OR4A41P, GRID1, ICA1L, TLK2, CDK8, IL27RA
